Organism: Homo sapiens
Source: miEAA, GO Annotations indirect mature

microRNAs (8):
hsa-miR-34b-3p, hsa-miR-153-3p, hsa-miR-34c-5p, hsa-miR-193b-3p, hsa-miR-7-5p, hsa-miR-26b-5p, hsa-miR-1-3p, hsa-miR-124-3p

microRNA set: supramolecular fiber (GO:0099512)
